Organism: Homo sapiens
Source: Human Phenotype Ontology gene annotations

Genes with this phenotype in their diseases (2):
- BRD4 (bromodomain containing 4): NUT midline carcinoma (ORPHA:443167, frequent)
- NUTM1 (NUT midline carcinoma family member 1): NUT midline carcinoma (ORPHA:443167, frequent)

Phenotype: Pancreatoblastoma
A rare pediatric carcinoma of the pancreas.
Identifier: HP:0100757
Parent terms: is a Neoplasm of the pancreas
